Myeloid Cell Fat CL:0000763
Mus musculus, Enrichr library Tabula Muris

Set type: marker genes of a cell type
Resource: https://tabula-muris.ds.czbiohub.org/

Genes (73):
- Adam8 (a disintegrin and metallopeptidase domain 8)
- Alcam (activated leukocyte cell adhesion molecule)
- Aldh1a2 (aldehyde dehydrogenase family 1, subfamily A2)
- Alox5ap (arachidonate 5-lipoxygenase activating protein)
- Batf3 (basic leucine zipper transcription factor, ATF-like 3)
- Cbfa2t3 (CBFA2/RUNX1 translocation partner 3)
- Ccr2 (C-C motif chemokine receptor 2)
- Cd200r1 (CD200 receptor 1)
- Cd226 (CD226 antigen)
- Cd48 (CD48 antigen)
- Cd52 (CD52 antigen)
- Cd68 (CD68 antigen)
- Cd74 (CD74 antigen (invariant polypeptide of major histocompatibility complex, class II antigen-associated))
- Cd83 (CD83 antigen)
- Cfp (complement factor properdin)
- Ciita (class II transactivator)
- Clec10a (C-type lectin domain family 10, member A)
- Clec7a (C-type lectin domain family 7, member a)
- Clec9a (C-type lectin domain family 9, member a)
- Coro2a (coronin, actin binding protein 2A)
- Csf2ra (colony stimulating factor 2 receptor, alpha, low-affinity (granulocyte-macrophage))
- Ctss (cathepsin S)
- Cysltr1 (cysteinyl leukotriene receptor 1)
- Cyth4 (cytohesin 4)
- Dock2 (dedicator of cyto-kinesis 2)
- Dock8 (dedicator of cytokinesis 8)
- Dpep2 (dipeptidase 2)
- Etv3 (ets variant 3)
- Evi2a (ecotropic viral integration site 2a)
- Evi2b (ecotropic viral integration site 2b)
- Fcer1g (Fc receptor, IgE, high affinity I, gamma polypeptide)
- Fcgr2b (Fc receptor, IgG, low affinity IIb)
- Fgd2 (FYVE, RhoGEF and PH domain containing 2)
- Flt3 (FMS-like tyrosine kinase 3)
- Gpr35 (G protein-coupled receptor 35)
- Hepacam2 (HEPACAM family member 2)
- Il1rl1 (interleukin 1 receptor-like 1)
- Irf5 (interferon regulatory factor 5)
- Itgam (integrin alpha M)
- Itgax (integrin alpha X)
- Lgals3 (lectin, galactose binding, soluble 3)
- Ly86 (lymphocyte antigen 86)
- Map4k1 (mitogen-activated protein kinase kinase kinase kinase 1)
- Mpeg1 (macrophage expressed gene 1)
- Mrc1 (mannose receptor, C type 1)
- Myo1g (myosin IG)
- Napsa (napsin A aspartic peptidase)
- Nckap1l (NCK associated protein 1 like)
- Nfam1 (Nfat activating molecule with ITAM motif 1)
- Pirb (paired Ig-like receptor B)
- Plbd1 (phospholipase B domain containing 1)
- Plcg2 (phospholipase C, gamma 2)
- Pld4 (phospholipase D family member 4)
- Plek (pleckstrin)
- Pmaip1 (phorbol-12-myristate-13-acetate-induced protein 1)
- Ptpro (protein tyrosine phosphatase receptor type O)
- Rab11fip1 (RAB11 family interacting protein 1 (class I))
- Rassf4 (Ras association (RalGDS/AF-6) domain family member 4)
- Rnase6 (ribonuclease, RNase A family, 6)
- Ryr1 (ryanodine receptor 1, skeletal muscle)
- S100a4 (S100 calcium binding protein A4)
- Slamf7 (SLAM family member 7)
- Slamf8 (SLAM family member 8)
- Slamf9 (SLAM family member 9)
- Tbc1d9 (TBC1 domain family, member 9)
- Tbxas1 (thromboxane A synthase 1, platelet)
- Tifab (TRAF-interacting protein with forkhead-associated domain, family member B)
- Tnip3 (TNFAIP3 interacting protein 3)
- Traf1 (TNF receptor-associated factor 1)
- Tyrobp (TYRO protein tyrosine kinase binding protein)
- Unc119 (unc-119 lipid binding chaperone)
- Upb1 (ureidopropionase, beta)
- Wdfy4 (WD repeat and FYVE domain containing 4)
